Organism: Escherichia coli K-12
Source: Gene Ontology annotations
Aspect: molecular function
Evidence codes: IDA direct assay

Genes annotated directly (1):
- wzxE (lipid IIIECA flippase): enables, IDA PMID:12621029

Further genes annotated to more specific terms (1):
msbA

GO term: intramembrane lipid carrier activity
Enables the transport of a lipid from a region of a membrane to a different region on the same membrane.
Identifier: GO:0140303
Parent terms: is a transporter activity; is a lipid carrier activity
Child terms with annotated genes: ATPase-coupled intramembrane lipid carrier activity (1)
